TFMPP
Homo sapiens, Probes & Drugs

Targets (27):
- ADRA1A (adrenoceptor alpha 1A): biochemical pActivity 6.47
- ADRA1B (adrenoceptor alpha 1B): biochemical pActivity 6.47
- ADRA1D (adrenoceptor alpha 1D): biochemical pActivity 6.47
- ALDH1A1 (aldehyde dehydrogenase 1 family member A1): biochemical pActivity 4.4
- DRD2 (dopamine receptor D2): biochemical pActivity 6.28
- FFP: biochemical pActivity 5.5
- HTR1A (5-hydroxytryptamine receptor 1A): biochemical pActivity 6.76
- HTR1B (5-hydroxytryptamine receptor 1B): agonist; biochemical pActivity 6.55
- HTR1D (5-hydroxytryptamine receptor 1D): agonist; biochemical pActivity 7.15
- HTR1E (5-hydroxytryptamine receptor 1E): agonist; biochemical pActivity 5.3
- HTR1F (5-hydroxytryptamine receptor 1F): agonist; biochemical pActivity 6.0
- HTR2A (5-hydroxytryptamine receptor 2A): biochemical pActivity 6.8
- HTR2B (5-hydroxytryptamine receptor 2B): biochemical pActivity 6.8
- HTR2C (5-hydroxytryptamine receptor 2C): biochemical pActivity 6.8
- HTR3A (5-hydroxytryptamine receptor 3A): cellular pActivity 5.86
- HTR3B (5-hydroxytryptamine receptor 3B): cellular pActivity 5.86
- HTR3C (5-hydroxytryptamine receptor 3C): cellular pActivity 5.86
- HTR3D (5-hydroxytryptamine receptor 3D): cellular pActivity 5.86
- HTR3E (5-hydroxytryptamine receptor 3E): cellular pActivity 5.86
- HTR5A (5-hydroxytryptamine receptor 5A): agonist; biochemical pActivity 5.6
- HTR5BP (5-hydroxytryptamine receptor 5B, pseudogene): biochemical pActivity 5.4
- HTR6 (5-hydroxytryptamine receptor 6): agonist; biochemical pActivity 6.4
- HTR7 (5-hydroxytryptamine receptor 7): agonist, antagonist; biochemical pActivity 6.45
- MAPT (microtubule associated protein tau): biochemical pActivity 5.45
- SIGMAR1 (sigma receptor chaperone 1): biochemical pActivity 5.87
- TGR: biochemical pActivity 4.3
- THRB (thyroid hormone receptor beta): biochemical pActivity 4.0
